Organism: Homo sapiens
Source: Biocyc, Enrichment Map gene sets

Genes (2):
- CYP19A1 (cytochrome P450 family 19 subfamily A member 1)
- CYP2A6 (cytochrome P450 family 2 subfamily A member 6)

Pathway: estradiol biosynthesis II
Identifier: PWY-7306
